Organism: Gallus gallus
Source: Gene Ontology annotations
Aspect: biological process
Evidence codes: IEA electronic annotation

Genes annotated directly (2):
- SIRT2 (sirtuin 2): involved in, IEA
- NPM2 (nucleophosmin/nucleoplasmin 2): involved in, IEA

Further genes annotated to more specific terms (4):
PLCB1, RAD51AP1, STRA8, NPR2

GO term: positive regulation of meiotic nuclear division
Any process that activates or increases the frequency, rate or extent of meiosis.
Identifier: GO:0045836
Synonyms: positive regulation of meiosis; up regulation of meiosis; up-regulation of meiosis; upregulation of meiosis
Parent terms: is a regulation of meiotic nuclear division; is a positive regulation of meiotic cell cycle; is a positive regulation of nuclear division; is a positive regulation of cell cycle process
Regulates: positively regulates meiotic nuclear division
Child terms with annotated genes: positive regulation of reciprocal meiotic recombination (1); activation of meiosis (3)
